# Myofibroblast Lung Mouse

Organism: Mus musculus
Source: Enrichr library CellMarker 2024
Set type: marker genes of a cell type
Resource: http://bio-bigdata.hrbmu.edu.cn/CellMarker/

Genes (38):
Actg2 Aspn Cd248 Chkb Col1a1 Ednrb Enc1 Fstl1 Ghr Gypc Hhip Igf1 Itga9 Junb Mfap2 Mgp Mllt3 Mustn1 Myh11 Myl9 Mylk Myocd Nnat Nrep Nt5e
Pdgfra Pdlim3 Rgs2 Robo1 Scara5 Scx Smpx Sms Synpo2 Tagln Tbx5 Tgfbi Tpm2
